Transcription factor: TRAFD1 (TRAF-type zinc finger domain containing 1)
Species: Homo sapiens
Database: ChEA3 tissue library, fibroblast
Content: genes co-expressed with the factor in samples of this tissue

Co-expressed genes (300):
TAP1, WARS1, MICOS10P2, DDOST, RP1-169K13.3, COPE, MTCO3P7, RP11-278L15.4, IFI35, PRDX5, RAB34, ABHD16A, BAK1, ERGIC3, MAGED2, RTP4, RP11-126F18.2, RPL30P12, LMAN2, MOB3C, ACO2, PSMB10, RABAC1, PIGT, IFIT1,
ARF5, MYD88, LAPTM4A, RNPEP, COPG1, CISD1P1, RBM4, SHISA5, GBP1, ETV7, ACAA1, UBE2L6, KLHL22, NDUFS2, NRBP1, KEAP1, ATP6V0D1, TEX264, LGALS3BP, TNFSF10, PEPD, NAPA, TNFRSF1A, HADHB, CYC1,
VMA22, PRDX4, GMPR, SSR2, PLAAT2, UBB, RPN1, COG4, TMSB10, ACO1, RNF185, NDUFA13, YIPF3, GRK5, PSMB8, TPST1, LAP3, UQCRC1, APOL2, AC005539.2, SLC25A1, TRAPPC1, RTL8C, PSAP, PPIB,
TRPC4AP, TMEM115, AC011998.2, ATRAID, GUK1, MTCO3P15, CPQ, DYRK1B, ABCF3, SCAND1, PLD3, FAM32A, ATP6AP1, RP11-507D14.4, NCSTN, CTSA, RIGI, DAZAP2, FASTK, COPZ1, GYPC, HGF, BDKRB2, VPS28, RRAGA,
MAP1LC3A, PSME1, MAF1, MTND4P25, ARFIP2, RP11-6B19.3, MTND4P9, GET3, ADIPOR1P2, BABAM1, SLC35B2, TP53I3, ALDOA, RP4-630J13.1, PI4KB, HES4, CTC-435M10.3, PLK2, PEF1, GPAA1, KBTBD4, CATSPER1, RP1-315G1.1, ZNF76, PCDHGB1,
BSDC1, SQSTM1, RPL18, RFXANK, PLEKHF1, SLITRK6, DUTP7, QARS, MPG, PLPP1, MAGED1, CLU, CD99, SLC41A3, B4GALT7, GRAMD4, EDEM2, RNASEK, PEX19, PBXIP1, THEMIS2, CAVIN3, HLA-E, SPNS1, CSDC2,
TNFRSF19, ELOVL1, NME3, OST4, TMEM9, MYDGF, VPS52, NDUFB10, BSG, GRN, ADH1A, RP11-56M3.1, IFIH1, ARMCX6, FHL3, ARL6IP4, MX2, GPX4, PPP4C, OSBPL9, FCGRT, NDUFA8, MLF2, UBTD1, TMEM35A,
SELENOM, APMAP, SCPEP1, HAUS1P2, DDAH2, TRIM16, ECHS1, TRANK1, SFXN3, TWF2, PIK3IP1, B4GALT3, RPN2, PANX1, COX8A, IFT27, P4HTM, PLAAT4, GPR108, HMGCL, RP11-734C14.2, RPL21P47, IFIT3, UNC93B1, ISG20,
ACP2, HS6ST1, MAGED4B, PGD, AKR7A2, TSSC4, ISG15, HYAL2, BDH2, USP18, NR1H2, SUMF2, CMTR1, CST3, IL15RA, PIN1, ZFYVE27, TSPO, PDE5A, NECTIN2, SHFL, CCDC51, WBP1, DTX4, MPDU1,
BIN1, EXT2, GDF5, MTCH1, FEZ1, VKORC1, ORMDL3, SNX17, SPDYE4, MKRN1, DEPP1, CAT, DGCR6L, ARF1, FADD, APOL3, SECTM1, NDUFB11, HLA-T, TTC38, IRF9, PPM1M, TMEM129, BCAS2P1, TMEM9B,
NOP10, RHBDD2, NFE2L2, TP53I13, RP11-439A17.5, GSDMD, PUF60, DNAL4, SERTAD3, S100A6, RP11-446P9.1, SOCS1, COL4A5, GLMP, GBP7, GLB1, SWI5, ECH1, RASL11A, RPL29, IKBKE, CEACAMP1, P3H1, TAX1BP3, EFEMP2,
IFIT2, TBCB, GPX1, AKR1C3, HERC6, PTTG1IP, RHOC, BLVRB, COQ9, FPGS, DNPH1, PRSS23, PSMB9, TMEM200C, F10, RPEP2, OVCA2, PCOLCE, EIF4E2, TSPAN4, SNRPD2, DHX32, ARFGAP2, SLC35F6, TM7SF2
